Structure: gon_male_dtc posterior
Species: Caenorhabditis elegans
Database: Alliance of Genome Resources curated wild-type expression
Description: Distal tip cell, inhibits meiosis in nearby germ cells, posterior.
Identifier: WBbt:0005063
Parent terms: is a male distal tip cell

Genes expressed here (5):
- lag-2 (Protein lag-2): (Nematoda Life Stage, in situ reporter) PMID:11807036
- him-4 (EGF-like domain-containing protein;Ig-like domain-containing protein): (Nematoda Life Stage, in situ reporter) PMID:11222143
- ten-1 (EGF-like domain-containing protein;Teneurin-1;Tox-GHH domain-containing protein): (Nematoda Life Stage, in situ reporter) PMID:15936327
- exc-9 (Cysteine-rich protein 1): (Nematoda Life Stage, in situ reporter) PMID:18384766
- hlh-2 (Helix-loop-helix protein hlh-2): (Nematoda Life Stage, in situ reporter) PMID:19376107
